# NoRC complex (GO:0090536)

Organism: Mus musculus
Source: miEAA, GO Annotations indirect mature

microRNAs (7):
- mmu-miR-1199-5p
- mmu-miR-1934-5p
- mmu-miR-324-3p
- mmu-miR-329-3p
- mmu-miR-3473c
- mmu-miR-362-3p
- mmu-miR-99a-5p
